Organism: Escherichia coli K-12
Source: Gene Ontology annotations
Aspect: biological process
Evidence codes: IBA biological aspect of ancestor; IDA direct assay; IEA electronic annotation; IMP mutant phenotype

Genes annotated directly (9):
- menE (o-succinylbenzoate--CoA ligase): acts upstream of or within, IMP PMID:6754698 | involved in, IEA; IBA
- menA (1,4-dihydroxy-2-naphthoate octaprenyltransferase): acts upstream of or within, IMP PMID:1091286 | involved in, IEA; IBA
- menF (isochorismate synthase MenF): acts upstream of or within, IMP PMID:9795253 | involved in, IEA; IBA
- menD (2-succinyl-5-enolpyruvyl-6-hydroxy-3-cyclohexene-1-carboxylate synthase): acts upstream of or within, IMP PMID:6337125 | involved in, IEA; IBA
- menI (1,4-dihydroxy-2-naphthoyl-CoA hydrolase): acts upstream of or within, IMP PMID:23564174; IMP PMID:24992697 | involved in, IMP PMID:23564174; IEA; IBA
- menH (2-succinyl-6-hydroxy-2,4-cyclohexadiene-1-carboxylate synthase): acts upstream of or within, IDA PMID:18284213 | involved in, IEA
- menC (o-succinylbenzoate synthase): acts upstream of or within, IMP PMID:393800 | involved in, IEA; IBA
- menB (1,4-dihydroxy-2-naphthoyl-CoA synthase): acts upstream of or within, IMP PMID:1091286 | involved in, IEA; IBA
- ubiE (bifunctional 2-octaprenyl-6-methoxy-1,4-benzoquinol methylase and demethylmenaquinone methyltransferase): acts upstream of or within, IMP PMID:1444716 | involved in, IEA

GO term: menaquinone biosynthetic process
The chemical reactions and pathways resulting in the formation of any of the menaquinones. Structurally, menaquinones consist of a methylated naphthoquinone ring structure and side chains composed of a variable number of unsaturated isoprenoid residues. Menaquinones that have vitamin K activity and are known as vitamin K2.
Identifier: GO:0009234
Synonyms: menaquinone anabolism; menaquinone biosynthesis; menaquinone formation; menaquinone synthesis; menatetrenone biosynthesis; menatetrenone biosynthetic process
Parent terms: is a menaquinone metabolic process; is a ketone biosynthetic process
